Organism: Homo sapiens
Source: Harmonizome dataset WikiPathways Pathways 2024
Set type: pathway
Association: protein-pathway associations from curated pathways
Measurement: association by literature curation

Genes (30):
AKT1S1, AMBRA1, ATG101, ATG12, ATG13, ATG14, ATG16L1, ATG3, ATG5, ATG7, ATG9A, BECN1, DEPTOR, MAP1LC3B, MLST8, MTOR, PIK3C3, PIK3R4, PRKAA1, PRKAA2, PRKAB1, PRKAB2, PRKAG1, PRKAG2, PRKAG3,
RB1CC1, RPTOR, ULK1, UVRAG, WIPI2

Set: Autophagy
The process in which cells digest parts of their own cytoplasm; allows for both recycling of macromolecular constituents under conditions of cellular stress and remodeling the intracellular structure for cell differentiation. (Gene Ontology, GO_0006914)
Link: https://www.wikipathways.org/pathways/WP4923.html
